# abnormal cardiac thrombosis

Organism: Rattus norvegicus
Source: Rat Genome Database, Mammalian Phenotype annotations

any anomaly in the formation or presence of one or more thrombi in the heart

Genes whose perturbation gives this phenotype (1):
- Adamts13 (ADAM metallopeptidase with thrombospondin type 1 motif, 13): PMID:41915891

Identifier: MP:0020409
Synonyms: abnormal heart thrombosis
Parent terms: is a abnormal thrombosis
